# dolichol phosphate mannose biosynthetic process

Organism: Candida albicans SC5314
Source: Gene Ontology annotations
Aspect: biological process
Evidence codes: IBA biological aspect of ancestor

The chemical reactions and pathways resulting in the formation of dolichol phosphate mannose.

Genes annotated directly (1):
- DPM2 (Dpm2p): involved in, IBA

Identifier: GO:0180047
Synonyms: Dol-P-Man biosynthesis; dolichol phosphate mannose biosynthesis; dolichol-P-mannose biosynthesis
Parent terms: is a phospholipid biosynthetic process; is a glycolipid biosynthetic process; is a terpenoid biosynthetic process
